Organism: Homo sapiens
Source: Harmonizome dataset GWAS Catalog SNP-Phenotype Associations
Set type: phenotype
Association: gene-phenotype associations by manual GWAS curation
Measurement: genetic association by data aggregation from genome-wide association and other genetic association studies

Genes (8):
- ANO2 (anoctamin 2)
- PKP1 (plakophilin 1)
- SDK2 (sidekick cell adhesion molecule 2)
- CALCOCO1 (calcium binding and coiled-coil domain 1)
- LOC101927284 (uncharacterized LOC101927284)
- GRM7 (glutamate metabotropic receptor 7)
- RPS9P4 (ribosomal protein S9 pseudogene 4)
- TNFRSF21 (TNF receptor superfamily member 21)

Gene list: Panic disorder
An anxiety disorder that is characterized by unexpected and repeated episodes of intense fear accompanied by physical symptoms that may include chest pain, heart palpitations, shortness of breath, dizziness, or abdominal distress. (Human Disease Ontology, DOID_594)
Link: https://www.ebi.ac.uk/gwas/search?query=Panic disorder
